Organism: Danio rerio
Source: Alliance of Genome Resources disease annotations
Evidence codes: IEA electronic annotation

Associated genes (6):
- syt8 (synaptotagmin VIII): implicated via orthology, IEA based on Syt1 (Dme)
- syt2a (synaptotagmin IIa): implicated via orthology, IEA based on Syt1 (Dme)
- syt5a (synaptotagmin Va): implicated via orthology, IEA based on Syt1 (Dme)
- syt1a (synaptotagmin Ia): implicated via orthology, IEA based on Syt1 (Dme)
- idh3a (isocitrate dehydrogenase (NAD(+)) 3 catalytic subunit alpha): implicated via orthology, IEA based on Idh3a (Dme)
- syt1b (synaptotagmin Ib): implicated via orthology, IEA based on Syt1 (Dme)

Further genes annotated to more specific terms (88):
esr2b ctsl.1 snap25a dok7a cacna1aa chata chrne arpc5b cacna1ba chrnb3b col13a1 si:dkey-239j18.2 snap25b slc25a1a vamp1a cxcr3.1 c3a.4 si:busm1-194e12.8 c6.1 mhc2d8.45b1 chrnb1l slc5a7a ptpn22 zgc:123107 colq
musk c3a.2 prepl cacna1ab il4r.2 lrp4 cntn1b chrnd bfb mhc2dcb adrb2a scn4ab c3a.1 dok7b cntn1a il4r.1 ache ctslb.4 chrnb1 chrna1 zgc:174153 wu:fc38h03 zgc:174154 zgc:174855 chrnb3a
cd40lg il2rb scn4aa cast cacna1bb esr2a mhc2daa rapsn chrm1a myo9ab cfbl slc18a3a arpc5a cxcr3.3 adrb2b chrm1b alg2 slc25a1b ctsla cxcr3.2 chrna2a alg14 gfpt1 mhc2dgb vamp1b
agrn mhc2dga myog mhc2dbb slc18a3b dpagt1 fas chrna4b chatb mhc2dab chrna5 myo9aa il15

Disease: neuromuscular junction disease
A neuromuscular disease that is characterized by the disfunction of conduction through the neuromuscular junction.
Identifier: DOID:439
Synonyms: neuromuscular junction diseases; Neuromuscular Junction Disorder; neuromuscular junction disorders; Neuromuscular Junction Toxic Disorders; Neuromuscular Transmission Disorder; neuromuscular transmission disorders
Parent terms: is a neuromuscular disease
Child terms with annotated genes: Lambert-Eaton myasthenic syndrome (6); congenital myasthenic syndrome (47); myasthenia gravis (47)
